cranial vasculature
Danio rerio, FishEnrichr library Phenotype GeneRIF

Set type: genes linked to the term through PubMed papers that mention both

Genes (12):
192346 acvrl1 aqp1a.1 cyp26a1 cyp26c1 gspt1l pcgf1 pdcd10a rnf213a sulf1 vegfaa vhl
